Organism: Mus musculus
Source: MSigDB 2026.2.Mm, GO biological process

Members (17):
- Alox5 (arachidonate 5-lipoxygenase)
- Atp4a (ATPase, H+/K+ exchanging, gastric, alpha polypeptide)
- Atp4b (ATPase, H+/K+ exchanging, beta polypeptide)
- Atp7a (ATPase, copper transporting, alpha polypeptide)
- Coa8 (cytochrome c oxidase assembly factor 8)
- Dmxl2 (Dmx-like 2)
- Il13 (interleukin 13)
- Il4 (interleukin 4)
- Myo5a (myosin VA)
- Nr3c2 (nuclear receptor subfamily 3, group C, member 2)
- Phb2 (prohibitin 2)
- Sco1 (SCO1 cytochrome c oxidase assembly protein)
- Slc36a2 (solute carrier family 36 (proton/amino acid symporter), member 2)
- Slc9a6 (solute carrier family 9 (sodium/hydrogen exchanger), member 6)
- Sphk2 (sphingosine kinase 2)
- Taco1 (translational activator of mitochondrially encoded cytochrome c oxidase I)
- Tcirg1 (T cell, immune regulator 1, ATPase, H+ transporting, lysosomal V0 protein A3)

Gene list: GOBP_REGULATION_OF_PROTON_TRANSPORT
regulation of proton transport
Exact source: GO:0010155
